Organism: Homo sapiens
Source: miEAA, miRWalk GO mature

microRNAs (15):
- hsa-miR-10a-5p
- hsa-miR-124-3p
- hsa-miR-130b-3p
- hsa-miR-19b-3p
- hsa-miR-21-5p
- hsa-miR-222-3p
- hsa-miR-324-5p
- hsa-miR-373-3p
- hsa-miR-378a-5p
- hsa-miR-425-5p
- hsa-miR-484
- hsa-miR-615-3p
- hsa-miR-671-3p
- hsa-miR-92a-3p
- hsa-miR-93-5p

microRNA set: GO0072383 plus end directed vesicle transport along microtubule
